visceral heterotaxy 6
Homo sapiens, Rat Genome Database disease ontology annotations

A visceral heterotaxy that is has material basis in homozygous mutation in the CCDC11 gene (CFAP53) on chromosome 18q21.

Identifier: DOID:0051020
Synonyms: HTX6; Visceral Heterotaxy 6, Autosomal
Parent terms: is a autosomal recessive disease; is a Visceroatrial Heterotaxy, Autosomal Recessive
Evidence codes: IAGP association of genotype and phenotype

Genes annotated directly (1):
- CFAP53 (cilia and flagella associated protein 53): IAGP from ClinVar; IAGP from OMIM; IAGP from ClinVar PMID:16199547; 4 more
